Organism: Homo sapiens
Source: Harmonizome dataset GO Biological Process Annotations 2023
Set type: biological process
Association: gene-biological process associations from curated gene annotations
Measurement: association by literature curation

Genes (52):
TENT4B, NAT10, NEK7, CCT4, TINF2, TENM1, NEK2, XRCC5, MAPK3, CTNNB1, TNIP1, EXOSC10, PINX1, POT1, TNKS, ACD, MAPK15, CTC1, SMG6, FBXO4, SRC, HNRNPU, HMBOX1, GNL3L, STON1,
HNRNPA1, TERF2, CCT6A, MAPK1, ATR, CCT2, SMG5, ATM, PIF1, MAP3K4, TNKS2, CCT5, CCT8, PKIB, TERF1, PARN, AURKB, XRN1, HNRNPC, MAPKAPK5, PRKCQ, PNKP, DCP2, CCT7, TCP1,
MAP2K7, CCT3

Gene list: regulation of telomere maintenance via telomerase
Any process that modulates the frequency, rate or extent of the addition of telomeric repeats by telomerase. (Gene Ontology, GO_0032210)
Link: http://amigo.geneontology.org/amigo/term/GO_0032210
